Organism: Homo sapiens
Source: DISEASES (Jensen lab), knowledge channel; confidence from 1 to 5

Genes annotated directly: confidence 4, UniProtKB-KW (15):
AKR1D1 AMACR CYP7B1 HSD3B7 KIF12 MYO5B PSKH1 SEMA7A SLC25A13 SLC51A TJP2 USP53 VPS33B VPS50 ZFYVE19

Genes annotated directly: confidence 5, MedlinePlus (35):
- BAP1 (BRCA1 associated deubiquitinase 1)
- PCDHA13 (protocadherin alpha 13)
- KRAS (KRas proto-oncogene, GTPase)
- BRCA1 (BRCA1 DNA repair associated)
- RB1 (RB transcriptional corepressor 1)
- ROBO2 (roundabout guidance receptor 2)
- PTPN3 (protein tyrosine phosphatase non-receptor type 3)
- EGFR (epidermal growth factor receptor)
- CDK6 (cyclin dependent kinase 6)
- IDH2 (isocitrate dehydrogenase (NADP(+)) 2)
- ARID1A (AT-rich interaction domain 1A)
- RADIL (Rap associating with DIL domain)
- PBRM1 (polybromo 1)
- PIK3CA (phosphatidylinositol-4,5-bisphosphate 3-kinase catalytic subunit alpha)
- BRAF (B-Raf proto-oncogene, serine/threonine kinase)
- GNAS (GNAS complex locus)
- BRCA2 (BRCA2 DNA repair associated)
- LAMA2 (laminin subunit alpha 2)
- TP53 (tumor protein p53)
- RNF43 (ring finger protein 43)
- ERBB3 (erb-b2 receptor tyrosine kinase 3)
- ABCC2 (ATP binding cassette subfamily C member 2)
- KMT2C (lysine methyltransferase 2C)
- TERT (telomerase reverse transcriptase)
- NDC80 (NDC80 kinetochore complex component)
- MET (MET proto-oncogene, receptor tyrosine kinase)
- PEG3 (paternally expressed 3)
- NRAS (NRAS proto-oncogene, GTPase)
- FGFR2 (fibroblast growth factor receptor 2)
- SMAD4 (SMAD family member 4)
- IDH1 (isocitrate dehydrogenase (NADP(+)) 1)
- NF1 (neurofibromin 1)
- ARAF (A-Raf proto-oncogene, serine/threonine kinase)
- PTEN (phosphatase and tensin homolog)
- TSC1 (TSC complex subunit 1)

Genes annotated directly: confidence 5, MedlinePlus | confidence 4, UniProtKB-KW (4):
ABCB11, NR1H4, ATP8B1, ABCB4

Term: ICD10:K83
